Gene list: lgals2
Species: Homo sapiens
Database: Harmonizome dataset GeneRIF Biological Term Annotations
Description: lectin, galactoside-binding, soluble, 2. The protein encoded by this gene is a soluble beta-galactoside binding lectin. The encoded protein is found as a homodimer and can bind to lymphotoxin-alpha. A single nucleotide polymorphism in an intron of this gene can alter the transcriptional level of the protein, with a resultant increased risk of myocardial infarction. [provided by RefSeq, Jul 2008] (NCBI Entrez Gene Database, 3957)
Set type: biological term
Association: gene-biological term associations from literature-supported statements describing functions of genes
Measurement: association by literature curation

Genes (2):
- LGALS2 (galectin 2)
- LTA (lymphotoxin alpha)
